Organism: Homo sapiens
Source: Harmonizome dataset COSMIC Cell Line Gene Mutation Profiles
Set type: cell line
Association: gene-cell line associations by mutation of gene in cell line
Measurement: gene mutation by data aggregation

Genes (873):
CEACAM5 ADAT1 USP25 LDLRAD3 GSN COL6A3 TNS3 ZNF615 BMAL2 TRIM74 PRAM1 GTF2H2C MXRA5 TP63 LENG8 ACTRT3 MAGEA6 IFNGR2 CMBL RNF43 OR6Q1 OR51B4 PTGS2 SLCO1B1 CSMD2
CELA1 MUC5AC ARL5A MANSC1 PARD3B ARID1B EHF LENG1 SYNPO2 SLC43A1 CNNM1 PCDHG@ FFAR1 AIFM3 COL7A1 GMNN EIF4A2 GOT1 EEF2K DHX38 BORCS5 RIPK2 DHX29 PLAT HSPB8
AKAP8L ZNF804A HPCAL4 EWSR1 COG2 PTGS1 SLC26A10P PKD2 ELMO3 ATP2C1 SERPINA3 ADGRA1 OR10S1 LRRFIP1 COL24A1 SRRM1 CUX2 RPL4 VWA8 TRIM28 SPIRE2 ABCC8 DYSF MEP1A IRS1
RYR3 KCNK10 ZSCAN25 USPL1 SLC17A7 AGAP2 XCL1 OMP CD300LG DST TCTN1 MMP9 TMEM167A RAD51D INTS2 PGA4 TONSL NME8 ZNF714 KCNK18 ZNF329 DNAH3 RAD9A EEIG1 KEL
KIF7 COL4A4 LRRK1 PPP1R3A KIAA1755 AKAP9 IRF2BP2 PRSS36 CCDC102B KRT71 VMP1 TAF5 SLC19A2 MIA2 HUWE1 GABARAPL2 CRB1 RPL13 PRODH2 SPEN ZFHX4 MUC5B ATAD3B CACNA1B MYO9B
NFE2L3 GATA1 STK32B PNLIPRP3 OBSL1 WWC2 FOXD4 RP2 PPID GPAA1 USP37 SI SACK1G ACAD10 CACNG1 RPL15 MLEC PITPNC1 ABCC4 FOXC2 KIF22 BICRAL MYO5B SETD1A DMRTB1
SORBS2 GAL3ST1 PTPRS SUCNR1 LAMA5 OLFM1 ITM2C CLDN10 PAPOLA COL4A6 BMPR2 ETNPPL ECE1 NME2P1 ASTN1 WDR24 KPRP HSP90AA1 CCL4L1 SAMD15 DSP ASPHD2 SH3TC1 MED1 HCN1
CEP350 RELN HLA-A STAB1 RABGAP1 DLGAP1 LRRC30 ACD ATP10D SPTBN5 ZNF585B ART1 PHF13 ITGA9 MUC4 TMEM80 CYP4V2 PGM2L1 MAN1A2 VPS52 ADAMTSL2 PCDHB2 ETAA1 KPNB1 LRP2
SLC16A14 SCUBE2 GJB7 CCDC144BP ESAM COL18A1-AS1 DPYSL2 LZIC RBP3 XCL2 CATSPERT TCEA3 ZNF142 SEC14L5 ADGRB3 ECPAS ATP2A1 SNED1 TMEM254 NKAP TPTE INPPL1 H3C8 UBE2J1 NPR2
MAD1L1 MYH10 CPB1 TG RAP1GAP ALPK3 PAPPA TRIM16 VAV2 NUCLEOLIN EVPL MYO1F TAF1C SLC38A12 CHAMP1 EGR2 UBXN11 KRT6B CNTNAP5 PTPN14 PRMT7 ANKRD17 EIF3E EP400 SLC9A5
TNFAIP3 ZFYVE9 LRRC4 MRGPRX2 RIF1 POLR2M PPP1R42 LRIG3 ASAP2 OR2G6 NBPF3 ZNF230 TEX15 PTPRZ1 HS6ST3 MEGF8 MEPE RGPD3 CEP85L H2BC12 TRIM58 SDK1 SLC4A5 EXTL2 MDFIC
PPIL4 SLC26A3 PROM1 NCF2 ODF2 GPRASP1 EFCAB7 ZNF257 ZBTB1 ZNF439 ERGIC3 NSMCE2 ADAM32 TGM4 ERN2 ZSWIM6 SGO2 FRMPD4 MTIF2 USP26 ST6GAL1 WASF3 CPTP CCDC144A EEA1
POLR1G HSF4 ANO6 CEACAM3 NF1 GNRH2 TRPM1 KRT73 PAK3 GPR162 AGTPBP1 PTPRT AASDHPPT CNN3 RFFL PI4KB DNAH12 CHFR GLO1 CCDC14 TMEM200A TTN TJP1 XRCC6 TIGD4
SURF4 NTF3 WDR62 SLC1A1 CAND2 CCT3 PRRX1 BRCA2 CEP89 CLEC4G SOX7 TMEM175 RGL3 CASC3 ADGRV1 ACTG1 PITX3 ABRAXAS1 NDUFC2 GMPPA OC90 TSHZ3 NSD1 MYH7B LTBP3
CSRP3 CPS1 H2AC17 FAM135A DDX6 ADAMTS7 POU2F2 OSBPL8 ATP6V1G2 ZNF770 LMLN CENPF CNTN4 NHSL1 LSS CA5BP1 TFF2 GIGYF1 RIPK3 NSMAF CNOT2 MUC16 E2F7 HHLA2 DMXL1
FLG2 DOCK2 SAAL1 ELP1 PWWP3B FLRT3 CLIP2 TENM2 GYPE SLC22A1 IRX2 PLXNA4 GRN CCND1 EPB41L2 ACACA TRAPPC6A LRFN1 DNASE1L2 OPRK1 RNF213 KCNJ1 P3H3 ADAM7 MAB21L1
DMXL2 PLK2 P3H4 CDC40 CAPN10 CBY1 GBA1LP MAP7D1 ARHGAP35 FNBP1L MCCC1 TP73 CRHR1 MYH2 ERLEC1 KIAA1671 OR5J2 PIP5KL1 CSF2RB EZR EML6 PRELID2 SAMD10 PAQR3 DENND6B
TRPV5 APBA2 NOS1AP CADPS SYNRG GTF3C5 LMBRD2 IKZF3 NNMT ADGRB1 DCDC1 GAS6 ACSM2A TTF2 COL14A1 TRNT1 SCPEP1 ROBO4 KLC3 AMPD1 H4C16 ABHD5 GOPC SCEL SCO2
FANCA AIFM2 CYP2A13 NONO TRIM29 WWP1 SERPINB1 MMP13 ZNF208 PCDH10 ADAMTS5 DYNC1LI2 PRDM10 DUSP2 CFAP44 MXRA8 PLCH1 CACNA1E PHC1 ICE1 KIF13B CDCA5 OR52K2 SRSF11 LRRTM4
PROS1 ENPP3 EGFLAM FAT1 OR2L8 MACF1 PRRC2A CNPPD1 DRC3 ZFP36L1 GRIK2 SGK1 GIT1 PDE4D SLC24A3 TMBIM1 ETV5 CAMKK2 KRTAP13-4 AGXT ZBTB7B COL18A1 ZNF112 PDPN TBPL1
CALHM4 ADGRL3 PAN2 TRIOBP PKD2L1 DIP2C MIDN SPDYE4 ABCG5 ATM CDS1 RAMP2 PCYOX1 AGO1 ZNF404 SLC9A9 CDKL1 KCNK7 CPAP HPR CABIN1 SMU1 ASB2 PCDHB12 TMPRSS3
IRAK4 PALMD H3C6 EFR3A IGHMBP2 OR1L8 WDR43 GPR45 NFKBIA LNX2 GRIN3A HLA-B PIK3AP1 CEP97 GPLD1 DMTF1 SLX4 SLC27A5 WDR5 BBS2 ZNF609 FAM193B PTPRK CARMIL1 KIR3DL3
WFDC3 MED12L AAAS CALCOCO2 UNC80 HSPBP1 ZNF335 KLK9 UFL1 SPATA6 TRAPPC12 ZNF841 FANCD2 MFSD6L IRAK2 CRHBP GSDMD ADGRG7 CYB561A3 PTPRD MRPS16 PML EEF1A2 ALS2 ZNF536
ASH1L AIMP1 KLF4 TANC1 SVEP1 KLK12 HMMR KIF9 SNX19 CYP2A7P1 CFAP251 PCDHGA2 LIN7C WEE1 POM121L2 SSX2IP GCDH BRCA1 PCDHGA3 ESR2 PLEC MYO19 CLCN7 NFAM1 DNAH1
DMBT1 CDH8 NPAS3 DSEL PCDHGA8 MRPL58 RYR2 DACH2 CSMD1 CSN2 HSP90AB1 TGM2 PSG8 PDXDC1 TRIM38 HYDIN CDR1 MPL ANKRD50 FAM149B1 KRTAP10-1 WDR6 GRIN2A RTN4RL2 NHERF4
PRRC2B TBCEL NOXRED1 TSKS SLC60A1 RAD23B IL20RA PRR5-ARHGAP8 THRAP3 SMARCE1 ZNF805 GABRA5 CST5 ZNF790 GP6 PARD3 SEL1L2 MIGA1 IFITM2 PFDN4 IFT140 PPAN-P2RY11 TRMT1 HEPHL1 PROKR1
TTYH1 KAT14 ABI3BP TP53BP1 FKBP15 PLEKHO1 C2CD5 SYNDIG1 EFNA1 PRKAR1A ACSL6 CD1B LAMA1 PHF12 FAT3 KLF2 TRAPPC8 ESYT1 HEATR6 EVC2 STOX1 VCAN BCAM CD70 ARHGEF11
CXCR2 ELAVL2 TNS1 TDRD6 PDX1 ST18 MIGA2 IFT122 RRP1 HECW2 PLOD3 CWF19L2 NRCAM PSMG2 ZSCAN20 VWF HLA-C CTDP1 PABPC1 ZNF432 CD1A TRRAP CDH4 SLC10A1 EPB41L3
ATP5ME BTK MLLT1 C1QTNF2 PPARGC1A FSHR TCF7 SIK3 TGM5 KRT76 ADAMTS14 CDH15 KMT2A PPAN LHX5 PTK6 ZNF534 RTL1 ARHGAP21 ZFR USP19 BBS1 BAHCC1 MAMDC4 KRT36
GPX2 MKRN3 LCT ASTL TMED4 CAPN12 DDX60 PRDX4 MUC6 CLCNKA ZP4 IL16 TACC1 RHBDL2 PTPN21 H4C12 ACTB SLC8A2 RHOBTB3 APOL6 MAGEB16 KRT79 PIK3C2G SV2A CHST9
LPCAT1 IL17C MMP21 SYNCRIP DBF4 SYNE1 ADAM20 ZNF776 DLEC1 SERPINA4 CCDC116 IFT54 HAUS6 NCOA7 PIM2 SYT15 MRPS31 PIK3CD DCLRE1B HACL2 TRIM32 ZNF608 SACK1F TECRL RANBP3L
TECPR2 USP28 KMT2C PALS2 CPN2 ADGRF3 NPTX1 KIF4A MRS2 INTS7 H2BC18 MOB1B SCN8A MUSTN1 G3BP1 CNTRL DEK DCLK1 ZNF710 REV3L DUSP29 FNDC1 FLYWCH2 CALR TXNDC2
SP3 RBBP5 SNX13 VPS37A TECTA RECQL TDH NFX1 AOX1 TCIRG1 H4C5 RAD21 SLC46A3 ZNF554 POTEA HOXC8 NSUN7 PROCA1 MRTO4 SLITRK5 ITGA5 PXN NRXN1 SDHD INPP5K
ATXN3 FAM180A CMAHP SLC5A3 NLRP6 MDC1 CLU ATP2C2 HPS6 SH3BGR OR52A4P USP43 MAP3K6 ANAPC4 SLC68A1 ADGRB2 MYO7A PGA5 BMPR1A RAD51AP2 SLC23A2 PCSK5 HAX1 PLEKHG5 SLC7A8
KDM3A GFPT2 LTBP2 SEMA3E ICMT SNX4 SSC5D ARSL SECTM1 FREM3 FCHO2 RAB37 CHD5 COPS9 CHI3L1 PCDHA3 TLL1 PCBP4 HNRNPU PAQR5 WDR87 ZFP36 GIMAP5

Gene list: RC-K8
cell line derived from blood (Klijn et al., Nat. Biotechnol., 2015)
